mmu-let-7a-5p (part 3 of 3)
Mus musculus, DIANA-TarBase v9

Targets supported by HITS-CLIP, continued:
Rpl10a, Rpl13a, Rpl22, Rpl35rt, Rpl39, Rpl3l, Rpl7a, Rpl7l1, Rpl8, Rpn1, Rpn2, Rpp21, Rpp25l, Rprd1a, Rprd1b, Rprd2, Rps11, Rps15a, Rps27l, Rps3, Rps6ka3, Rps6kc1, Rptor, Rpusd2, Rpusd3,
Rrad, Rraga, Rragc, Rragd, Rras2, Rrbp1, Rreb1, Rrm2, Rrn3, Rrp1, Rrp12, Rrp1b, Rrp36, Rsad1, Rsad2, Rsbn1, Rsbn1l, Rsc1a1, Rsf1, Rsl1d1, Rslcan18, Rspry1, Rsrp1, Rtca, Rtf1,
Rtf2, Rtkn, Rtl6, Rtn1, Rtn3, Rtn4, Rtn4ip1, Rtn4r, Rttn, Rubcn, Rufy1, Rufy2, Rufy3, Rundc1, Runx1, Runx1t1, Runx2, Runx3, Rusc2, Ruvbl2, Rwdd2b, Rwdd4a, Rxra, Rxrb, Ryk,
Ryr2, S100a11, S100a13, S100pbp, S1pr1, S1pr2, S1pr4, S2bpcox16, Saa1, Saa2, Saa4, Sack1d, Sack1h, Sacm1l, Sacs, Sae1, Sall1, Sall2, Sall4, Samd4, Samd4b, Samd5, Samd8, Samd9l, Samhd1,
Samsn1, Samtor, Sap30, Sap30bp, Sar1a, Sar1b, Saraf, Sardh, Sarnp, Sars1, Sash1, Sash3, Satb1, Sav1, Sbds, Sbf1, Sbk1, Sbno1, Sbno2, Sc5d, Scaf1, Scaf11, Scaf4, Scaf8, Scai,
Scamp1, Scamp2, Scamp3, Scamp5, Scap, Scaper, Scarb1, Scarb2, Sccpdh, Scd2, Scfd2, Scmh1, Scn10a, Scn1a, Scn2a, Scn2b, Scn3b, Scn4a, Scn5a, Scn8a, Scn9a, Scnm1, Scp2, Scpep1, Scrn3,
Scrt1, Scyl1, Scyl2, Scyl3, Sdad1, Sdc1, Sdc2, Sdc3, Sdcbp, Sde2, Sdf2, Sdf4, Sdha, Sdhaf1, Sdhaf2, Sdhaf4, Sdhb, Sdhc, Sdhd, Sdr42e1, Sec13, Sec14l1, Sec14l2, Sec14l4, Sec16a,
Sec16b, Sec22b, Sec23a, Sec23b, Sec23ip, Sec24a, Sec24b, Sec24d, Sec31a, Sec31b, Sec61a1, Sec62, Sec63, Secisbp2l, Seh1l, Sel1l, Sel1l3, Selenbp1, Selenbp2, Selenoi, Selenop, Selenos, Selenot, Sell, Sema3f,
Sema3g, Sema4a, Sema4b, Sema4c, Sema4d, Sema4f, Sema4g, Sema6a, Sema6d, Sema7a, Senp1, Senp2, Senp3, Senp5, Senp6, Senp7, Senp8, Sephs1, Sephs2, Sepsecs, Sept2, Septin1, Septin10, Septin11, Septin2,
Septin6, Septin7, Septin8, Septin9, Serbp1, Serf2, Serinc1, Serinc3, Serinc5, Serp1, Serpina10, Serpina11, Serpina12, Serpina1a, Serpina1b, Serpina3g, Serpina3k, Serpina3m, Serpina3n, Serpina6, Serpinb6a, Serpinb6b, Serpinb9, Serpinc1, Serpind1,
Serpine1, Serpinf1, Serpinf2, Serping1, Sertad1, Sertad2, Sertad4, Sesn2, Sesn3, Sestd1, Set, Setbp1, Setd1a, Setd1b, Setd2, Setd3, Setd4, Setd5, Setd7, Setdb2, Setx, Sez6, Sez6l2, Sf1, Sf3a1,
Sf3a2, Sf3b2, Sf3b3, Sfi1, Sfmbt1, Sfpq, Sfswap, Sft2d1, Sft2d1rt, Sft2d2, Sft2d3, Sfxn3, Sfxn4, Sfxn5, Sgcb, Sgcg, Sgip1, Sgk1, Sgk3, Sgms1, Sgms2, Sgo1, Sgo2a, Sgpl1, Sgpp1,
Sgtb, Sh2b1, Sh2b3, Sh2d2a, Sh2d3c, Sh3bgr, Sh3bgrl, Sh3bgrl3, Sh3bp2, Sh3bp4, Sh3bp5, Sh3bp5l, Sh3d19, Sh3gl1, Sh3gl3, Sh3glb1, Sh3glb2, Sh3kbp1, Sh3pxd2b, Sh3rf1, Shank1, Shank3, Sharpin, Shb, Shc1,
Shc4, Shcbp1, Shisa5, Shld2, Shmt2, Shoc2, Shprh, Shq1, Shroom1, Shroom2, Shroom3, Shroom4, Shtn1, Siae, Siah2, Sidt2, Sigirr, Siglec1, Sigmar1, Sik1, Sik2, Sike1, Simc1, Sin3a, Sin3b,
Sipa1, Sipa1l1, Sipa1l2, Sipa1l3, Sir2l1, Siral2, Sirpa, Sirt1, Sirt3, Sirt5, Sirt7, Ska2, Skap2, Ski, Skic2, Skida1, Skil, Skp1, Skp2, Sla, Sla2, Slain2, Slamf1, Slamf6, Slamf7,
Slc10a1, Slc10a3, Slc10a5, Slc10a6, Slc10a7, Slc11a2, Slc12a2, Slc12a4, Slc12a5, Slc12a6, Slc12a9, Slc14a1, Slc15a2, Slc15a3, Slc16a1, Slc16a10, Slc16a12, Slc16a13, Slc16a2, Slc16a3, Slc16a5, Slc16a7, Slc17a3, Slc17a4, Slc17a6,
Slc17a7, Slc18b1, Slc19a1, Slc19a2, Slc1a2, Slc1a3, Slc20a1, Slc20a2, Slc22a1, Slc22a15, Slc22a23, Slc22a7, Slc23a2, Slc25a1, Slc25a11, Slc25a12, Slc25a13, Slc25a15, Slc25a16, Slc25a17, Slc25a18, Slc25a20, Slc25a22, Slc25a23, Slc25a24,
Slc25a25, Slc25a29, Slc25a3, Slc25a30, Slc25a32, Slc25a35, Slc25a36, Slc25a37, Slc25a39, Slc25a4, Slc25a40, Slc25a42, Slc25a43, Slc25a44, Slc25a45, Slc25a46, Slc25a47, Slc25a51, Slc26a1, Slc26a2, Slc26a6, Slc27a1, Slc27a2, Slc27a5, Slc29a1,
Slc2a1, Slc2a2, Slc2a3, Slc2a5, Slc2a6, Slc30a1, Slc30a4, Slc30a5, Slc30a7, Slc30a9, Slc31a1, Slc31a2, Slc33a1, Slc35a1, Slc35a2, Slc35a3, Slc35a4, Slc35a5, Slc35b1, Slc35b2, Slc35b4, Slc35c1, Slc35d1, Slc35d2, Slc35d3,
Slc35e1, Slc35e2, Slc35f5, Slc35f6, Slc35g1, Slc36a1, Slc36a4, Slc37a2, Slc37a3, Slc37a4, Slc38a1, Slc38a10, Slc38a12, Slc38a2, Slc38a3, Slc38a4, Slc38a6, Slc38a7, Slc38a9, Slc39a10, Slc39a12, Slc39a14, Slc39a3, Slc39a4, Slc39a6,
Slc39a7, Slc39a9, Slc40a1, Slc41a1, Slc41a2, Slc43a2, Slc43a3, Slc44a1, Slc44a2, Slc45a3, Slc46a3, Slc48a1, Slc49a4, Slc4a10, Slc4a2, Slc4a3, Slc4a4, Slc4a7, Slc50a1, Slc52a2, Slc5a3, Slc61a1, Slc66a1, Slc66a2, Slc66a3,
Slc67a1, Slc67a2, Slc6a1, Slc6a13, Slc6a17, Slc6a6, Slc6a8, Slc6a9, Slc71a2, Slc72a1, Slc75a1, Slc7a1, Slc7a10, Slc7a2, Slc7a4, Slc7a5, Slc7a6, Slc7a8, Slc8a1, Slc8b1, Slc9a1, Slc9a2, Slc9a6, Slc9a8, Slc9a9,
Slco1a4, Slco1b2, Slco1c1, Slco2a1, Slco2b1, Slco3a1, Slco4a1, Slf1, Slf2, Slfn1, Slfn3, Slfn5, Slirp, Slitrk3, Slitrk4, Slitrk5, Slk, Slmap, Sltm, Slu7, Slx1b, Slx4, Slx9, Smad1, Smad2,
Smad3, Smad4, Smad5, Smad7, Smad9, Smagp, Smap1, Smap2, Smarca2, Smarca4, Smarca5, Smarcad1, Smarcal1, Smarcc2, Smarcd2, Smarcd3, Smarce1, Smc2, Smc3, Smc4, Smc5, Smc6, Smchd1, Smcr8, Smg1,
Smg5, Smg6, Smg8, Smim10l1, Smim12, Smim13, Smim14, Smim15, Smim26, Smim33, Smim5, Smim7, Smlr1, Smoc1, Smox, Smpd2, Smpd3, Smpd4, Smpdl3a, Smu1, Smug1, Smurf1, Smyd2, Smyd3, Smyd4,
Snap23, Snap29, Snap91, Snapc1, Snapc2, Snapin, Sncg, Snd1, Sned1, Snhg11, Snhg4, Snip1, Snrk, Snrnp48, Snrnp70, Snrpb, Snrpd1, Snta1, Sntg2, Snx1, Snx10, Snx12, Snx13, Snx14, Snx16,
Snx17, Snx18, Snx19, Snx2, Snx20, Snx25, Snx29, Snx3, Snx33, Snx5, Snx7, Snx9, Soat1, Socs2, Socs3, Socs4, Socs5, Socs6, Socs7, Sod1, Sod2, Son, Sorbs1, Sorbs2, Sord,
Sorl1, Sort1, Sos1, Sos2, Sowaha, Sox11, Sox12, Sox18, Sox5, Sox6, Sp100, Sp2, Sp3, Sp4, Spacdr, Spag5, Spag7, Spag9, Sparc, Sparcl1, Spast, Spata2, Spata2l, Spats2l, Spc24,
Spcs3, Specc1, Specc1l, Spef2, Speg, Spen, Spg21, Sphkap, Spidr, Spin1, Spin4, Spindoc, Spint2, Spn, Spns1, Spns2, Spock2, Spon2, Spop, Sppl2b, Sppl3, Spred1, Spry1, Spry4, Spryd4,
Spsb1, Spsb3, Sptan1, Sptb, Sptbn1, Sptbn2, Sptlc1, Sptlc2, Sptssa, Spty2d1, Sqle, Sqor, Sqstm1, Sra1, Srd5a1, Srd5a3, Srebf2, Srek1, Srek1ip1, Srf, Srfbp1, Srgap2, Srgap3, Sri, Srm,
Srp19, Srp68, Srp72, Srpk2, Srpra, Srprb, Srr, Srrd, Srrm1, Srrt, Srsf1, Srsf10, Srsf11, Srsf2, Srsf6, Srsf7, Srxn1, Ss18, Ss18l1, Ssb, Ssbp1, Ssbp2, Ssh1, Ssh2, Ssna1,
Sspn, Ssr1, Ssr2, Ssr4, Ssrp1, Ssx2ip, St13, St3gal1, St3gal5, St3gal6, St6gal1, St6galnac4, St7l, St8sia1, St8sia3, St8sia4, St8sia6, Stab1, Stab2, Stag1, Stag2, Stag3, Stam, Stambp, Stap1,
Stard10, Stard13, Stard3nl, Stard4, Stard5, Stard7, Stard8, Stard9, Stat1, Stat2, Stat3, Stat4, Stat5a, Stat5b, Stat6, Stau1, Stbd1, Stc1, Stc2, Steap2, Steap3, Steap4, Steep1, Stil, Stim2,
Stk10, Stk11, Stk11ip, Stk16, Stk17b, Stk25, Stk26, Stk35, Stk38, Stk38l, Stk39, Stk4, Stk40, Stmp1, Stn1, Stom, Stoml1, Stox2, Stra6, Stra6l, Strada, Strap, Strbp, Strip1, Strip2,
Strn3, Strn4, Stt3a, Stt3b, Stx11, Stx12, Stx16, Stx17, Stx18, Stx3, Stx6, Stx7, Stxbp1, Stxbp2, Stxbp3, Stxbp5, Stxbp5l, Styxl2, Sub1, Sucla2, Suclg1, Sucnr1, Sufu, Sugp1, Sulf1,
Sult1a1, Sult2a8, Sumf1, Sumf2, Sun1, Sun2, Suox, Supt16, Supt20, Supt5, Supt6, Supt7l, Supv3l1, Surf1, Surf4, Surf6, Susd6, Suv39h1, Suv39h2, Sv2a, Sv2b, Sv2c, Svil, Swap70, Swi5,
Swsap1, Swt1, Syap1, Syde2, Syf2, Sympk, Syn1, Sync, Syncrip, Syne1, Syne2, Syngap1, Syngr1, Syngr3, Synj1, Synj2, Synj2bp, Synpo2l, Synrg, Syp, Syt1, Syt11, Syt16, Syt2, Syt3,
Syt5, Syt7, Syvn1, Szrd1, Szt2, Tab1, Tab2, Tab3, Tacc2, Tacc3, Taco1, Tada1, Tada2a, Taf1, Taf10, Taf13, Taf15, Taf1b, Taf2, Taf3, Taf4b, Taf5, Taf5l, Taf6, Taf7,
Taf8, Tagap, Tagln2, Tagln3, Tanc1, Tanc2, Tango2, Tank, Taok1, Taok2, Taok3, Tap1, Tap2, Tarbp1, Tardbp, Tars1, Tars2, Tars3, Tasl, Tasl2, Tasor2, Tasp1, Tat, Tatdn2, Tax1bp1,
Tbc1d1, Tbc1d10b, Tbc1d10c, Tbc1d14, Tbc1d15, Tbc1d16, Tbc1d17, Tbc1d22b, Tbc1d23, Tbc1d24, Tbc1d25, Tbc1d2b, Tbc1d30, Tbc1d4, Tbc1d5, Tbc1d7, Tbc1d8b, Tbcc, Tbce, Tbcel, Tbck, Tbk1, Tbkbp1, Tbl1x, Tbl1xr1,
Tbl2, Tbl3, Tbp, Tbpl1, Tbrg1, Tbrg4, Tbx20, Tbx21, Tbx3, Tbxas1, Tcaf1, Tcaim, Tcap, Tceanc, Tceanc2, Tcerg1, Tcf12, Tcf15, Tcf20, Tcf25, Tcf3, Tcf7, Tcf7l1, Tcf7l2, Tcirg1,
Tcn2, Tcof1, Tcp1, Tcp11l1, Tcp11l2, Tcta, Tdo2, Tdp2, Tdrd7, Tead1, Tec, Tecpr1, Tecr, Tecrl, Tef, Tek, Tenm4, Tent2, Tent4a, Tent4b, Tent5a, Tent5c, Tep1, Tepsin, Terf1,
Terf2, Terf2ip, Tes, Tesc, Tesk1, Tet1, Tet2, Tex10, Tex15, Tex2, Tex261, Tex30, Tfam, Tfb1m, Tfcp2, Tfdp1, Tfdp2, Tfe3, Tfg, Tfip11, Tfr2, Tfrc, Tg, Tgds, Tgfbr1,
Tgfbr2, Tgfbr3, Tgif1, Tgm2, Tgoln1, Tgs1, Tgtp1, Thada, Thap1, Thap12, Thap2, Thap4, Thap7, Thbd, Themis, Themis2, Thg1l, Thnsl2, Thoc1, Thoc3, Thoc5, Thoc6, Thoc7, Thop1, Thrap3,
Thrsp, Thtpa, Thy1, Tia1, Tial1, Tiam1, Ticrr, Tigar, Tigd2, Timd2, Timm10, Timm10b, Timm17a, Timm17b, Timm21, Timm22, Timm29, Timm50, Timm8b, Timp3, Timp4, Tinagl1, Tinf2, Tipin, Tiprl,
Tirap, Tjp1, Tjp2, Tjp3, Tk1, Tkfc, Tkt, Tlcd3a, Tlcd4, Tle1, Tle3, Tle4, Tle5, Tlk1, Tlk2, Tln1, Tln2, Tlnrd1, Tlr12, Tlr13, Tlr3, Tlr4, Tlr5, Tlr7, Tlr8,
Tm2d3, Tm6sf1, Tm6sf2, Tm9sf1, Tm9sf3, Tm9sf4, Tma7, Tmbim4, Tmbim6, Tmc7, Tmc8, Tmco1, Tmed4, Tmed5, Tmed7, Tmed8, Tmem100, Tmem101, Tmem106a, Tmem106b, Tmem123, Tmem126b, Tmem127, Tmem129, Tmem131,
Tmem132a, Tmem135, Tmem143, Tmem147, Tmem14c, Tmem150a, Tmem150c, Tmem154, Tmem156, Tmem161a, Tmem161b, Tmem164, Tmem165, Tmem167, Tmem167b, Tmem168, Tmem170, Tmem170b, Tmem175, Tmem178b, Tmem179b, Tmem18, Tmem181a, Tmem182, Tmem183a,
Tmem184b, Tmem185b, Tmem186, Tmem192, Tmem201, Tmem209, Tmem214, Tmem219, Tmem222, Tmem223, Tmem229b, Tmem237, Tmem243, Tmem245, Tmem248, Tmem256, Tmem258, Tmem259, Tmem260, Tmem263, Tmem268, Tmem33, Tmem37, Tmem38a, Tmem39a,
Tmem39b, Tmem41a, Tmem45a, Tmem50a, Tmem53, Tmem59, Tmem60, Tmem62, Tmem63b, Tmem64, Tmem65, Tmem68, Tmem69, Tmem70, Tmem71, Tmem81, Tmem82, Tmem86a, Tmem86b, Tmem87a, Tmem87b, Tmem8b, Tmem94, Tmf1, Tmod1,
Tmod2, Tmod3, Tmpo, Tmprss2, Tmprss6, Tmsb10, Tmsb4x, Tmt1b, Tmtc1, Tmtc2, Tmtc3, Tmub1, Tmub2, Tmx1, Tmx3, Tmx4, Tnc, Tnf, Tnfaip1, Tnfaip2, Tnfaip3, Tnfaip8, Tnfaip8l2, Tnfrsf10b, Tnfrsf11a,
Tnfrsf14, Tnfrsf18, Tnfrsf1a, Tnfrsf1b, Tnfrsf21, Tnfrsf26, Tnfrsf4, Tnfrsf9, Tnfsf11, Tnfsf8, Tnfsf9, Tnik, Tnip1, Tnip2, Tnk2, Tnni3k, Tnnt2, Tnpo2, Tnpo3, Tnr, Tnrc18, Tnrc6b, Tnrc6c, Tns1, Tns2,
Tns3, Tob1, Tob2, Togaram1, Tollip, Tom1l2, Tomm20, Top1, Top2a, Top2b, Top3a, Top3b, Topbp1, Topors, Tor1aip1, Tor1aip2, Tor2a, Tor3a, Tor4a, Tox, Tox3, Tox4, Tpcn1, Tpd52l2, Tpgs2,
Tpi1, Tpk1, Tpm1, Tpmt, Tpp1, Tpp2, Tppp, Tpr, Tpra1, Tprg1l, Tprkb, Tprn, Tpst1, Tpst2, Tpx2, Tra2a, Trabd, Trabd2b, Traf1, Traf2, Traf3, Traf3ip3, Traf7, Trak1, Trak2,
Tram2, Trap1, Trappc10, Trappc11, Trappc12, Trappc13, Trappc14, Trappc2l, Trappc3, Trappc5, Trappc8, Trappc9, Trem2, Treml4, Treml6, Trhde, Triap1, Trib1, Trib2, Trib3, Trim11, Trim12c, Trim2, Trim21, Trim24,
Trim25, Trim26, Trim27, Trim28, Trim32, Trim33, Trim34a, Trim35, Trim37, Trim41, Trim55, Trim56, Trim59, Trim6, Trim63, Trim65, Trim68, Trim71, Trim72, Trim9, Trio, Triobp, Trip10, Trip11, Trip12,
Trip13, Trip4, Trmo, Trmt1, Trmt10a, Trmt10c, Trmt1l, Trmt2b, Trmt5, Trmt6, Trmu, Trnp1, Trnt1, Troap, Trp53, Trp53bp1, Trp53bp2, Trp53i13, Trp53inp1, Trp53inp2, Trp53rkb, Trpc4ap, Trpm2, Trpm3, Trpm4,
Trps1, Trpv2, Trub1, Trub2, Tsc1, Tsc22d2, Tsc22d3, Tshz1, Tsn, Tsnax, Tspan12, Tspan13, Tspan14, Tspan17, Tspan2, Tspan3, Tspan31, Tspan32, Tspan4, Tspan5, Tspan9, Tspo, Tspoap1, Tspyl1, Tspyl2,
Tspyl4, Tsr1, Tsr3, Ttbk1, Ttc1, Ttc13, Ttc14, Ttc17, Ttc19, Ttc27, Ttc28, Ttc3, Ttc36, Ttc38, Ttc39a, Ttc4, Ttc5, Ttc7, Ttc7b, Ttc8, Ttc9c, Ttf2, Tti1, Tti2, Ttk,
Ttl, Ttll1, Ttll12, Ttll4, Ttn, Ttpa, Ttpal, Ttyh2, Ttyh3, Tuba1a, Tuba1c, Tubb5, Tubd1, Tube1, Tubg1, Tubgcp3, Tuft1, Tulp4, Tut1, Tut4, Tut7, Twf2, Twsg1, Txlna, Txlnb,
Txn2, Txndc11, Txndc12, Txndc15, Txndc16, Txndc5, Txnl1, Txnrd1, Txnrd2, Txnrd3, Tyk2, Tyro3, Tyrobp, Tysnd1, Tyw1, Tyw5, U2surp, Uap1, Uba1, Uba2, Uba3, Uba6, Uba7, Ubac1, Ubac2,
Ubald1, Ubap1, Ubap2, Ubap2l, Ubash3a, Ubash3b, Ube2a, Ube2b, Ube2c, Ube2d2a, Ube2d3, Ube2e2, Ube2f, Ube2g1, Ube2h, Ube2k, Ube2l3, Ube2l6, Ube2m, Ube2o, Ube2q1, Ube2q2, Ube2r2, Ube2t, Ube2v2,
Ube2w, Ube3a, Ube3b, Ube3c, Ube4a, Ubfd1, Ubl3, Ubl4a, Ubn1, Ubn2, Ubox5, Ubp1, Ubqln1, Ubr1, Ubr4, Ubr5, Ubr7, Ubtd1, Ubtd2, Ubtf, Ubxn1, Ubxn2a, Ubxn4, Ubxn6, Ubxn7,
Uchl1, Uchl5, Uck1, Uck2, Ucp2, Ucp3, Ufc1, Ufd1, Ufl1, Ufsp1, Ufsp2, Ugcg, Ugdh, Uggt1, Uggt2, Ugp2, Ugt1a1, Ugt1a7c, Ugt2b1, Ugt2b34, Ugt2b35, Ugt3a1, Uhrf1, Uhrf2, Uimc1,
Ulk1, Ulk2, Umad1, Unc119b, Unc13a, Unc13b, Unc13c, Unc45a, Unc45b, Unc50, Unc5b, Unc5cl, Unc80, Unc93b1, Unk, Unkl, Uox, Upb1, Upf2, Upp1, Uprt, Uqcc1, Uqcr10, Uqcrc2, Uqcrh,
Urb2, Urgcp, Uri1, Urm1, Uroc1, Urod, Usb1, Usf2, Usf3, Uso1, Usp1, Usp11, Usp13, Usp14, Usp15, Usp18, Usp2, Usp20, Usp21, Usp22, Usp25, Usp28, Usp3, Usp32, Usp33,
Usp34, Usp36, Usp37, Usp39, Usp4, Usp40, Usp42, Usp45, Usp46, Usp47, Usp48, Usp49, Usp5, Usp53, Usp54, Usp7, Usp8, Usp9x, Uspl1, Ust, Utp14b, Utp18, Utp20, Utp23, Utrn,
Uty, Uvrag, Vac14, Vamp1, Vamp2, Vamp3, Vangl1, Vapa, Vasp, Vat1, Vav1, Vav3, Vbp1, Vcam1, Vcan, Vcf1, Vcl, Vcp, Vcpip1, Vcpkmt, Vdac1, Vdac2, Vegfa, Vegfb, Vegfc,
Vezf1, Vezt, Vhl, Vim, Vipas39, Vipr1, Virma, Vkorc1l1, Vldlr, Vma22, Vmac, Vmp1, Vnn1, Vps11, Vps13a, Vps13b, Vps13d, Vps16, Vps18, Vps26a, Vps26b, Vps26c, Vps28, Vps29, Vps33b,
Vps35, Vps35l, Vps37b, Vps37c, Vps39, Vps41, Vps45, Vps4a, Vps4b, Vps50, Vps51, Vps52, Vps54, Vps72, Vps8, Vrk1, Vrk3, Vsir, Vsnl1, Vstm5, Vta1, Vtn, Vwa5a, Vwa8, Vwce,
Wac, Wapl, Wars1, Wasf1, Wasf2, Washc2, Washc3, Washc5, Wbp11, Wbp2, Wbp4, Wdfy1, Wdfy3, Wdfy4, Wdhd1, Wdr1, Wdr11, Wdr13, Wdr18, Wdr20, Wdr26, Wdr3, Wdr33, Wdr35, Wdr36,
Wdr37, Wdr41, Wdr44, Wdr45, Wdr45b, Wdr47, Wdr48, Wdr5, Wdr59, Wdr6, Wdr7, Wdr70, Wdr73, Wdr76, Wdr77, Wdr81, Wdr89, Wdtc1, Wee1, Whamm, Wipf1, Wipf2, Wipf3, Wipi1, Wipi2,
Wiz, Wnk3, Wnt9a, Wrn, Wrnip1, Wsb1, Wsb2, Wscd2, Wtap, Wtip, Wwc1, Wwc2, Wwp1, Wwp2, Wwtr1, Xab2, Xbp1, Xdh, Xiap, Xirp1, Xirp2, Xk, Xkr6, Xkr8, Xkr9,
Xpnpep1, Xpnpep2, Xpnpep3, Xpo1, Xpo7, Xpot, Xpr1, Xrcc5, Xrcc6, Xrn1, Xrn2, Xtbd1, Xxylt1, Xylt1, Yap1, Yars1, Ybey, Yeats2, Yeats4, Yes1, Yif1b, Yipf1, Yipf2, Yipf3, Yipf4,
Yipf5, Yipf6, Yme1l1, Yod1, Ypel2, Ypel3, Ypel4, Ypel5, Ythdc1, Ythdc2, Ythdf1, Ythdf2, Ywhab, Ywhae, Ywhag, Ywhah, Ywhaz, Yy1, Yy2, Zap70, Zbed3, Zbed6, Zbp1, Zbtb1, Zbtb10,
Zbtb11, Zbtb14, Zbtb16, Zbtb18, Zbtb20, Zbtb21, Zbtb22, Zbtb25, Zbtb26, Zbtb32, Zbtb33, Zbtb34, Zbtb35, Zbtb38, Zbtb39, Zbtb4, Zbtb41, Zbtb43, Zbtb44, Zbtb45, Zbtb46, Zbtb5, Zbtb7a, Zbtb7b, Zc3h10,
Zc3h12d, Zc3h14, Zc3h15, Zc3h18, Zc3h6, Zc3h7a, Zc3h7b, Zc3h8, Zc3hav1, Zc3hc1, Zc4h2, Zcchc10, Zcchc14, Zcchc2, Zcchc24, Zcchc3, Zcchc4, Zcchc7, Zcchc8, Zcchc9, Zcrb1, Zdbf2, Zdhhc13, Zdhhc14, Zdhhc15,
Zdhhc16, Zdhhc18, Zdhhc2, Zdhhc20, Zdhhc21, Zdhhc23, Zdhhc3, Zdhhc5, Zdhhc7, Zdhhc8, Zeb1, Zeb2, Zer1, Zfand3, Zfand4, Zfand5, Zfand6, Zfhx2, Zfhx3, Zfhx4, Zfp1, Zfp101, Zfp106, Zfp109, Zfp110,
Zfp12, Zfp13, Zfp141, Zfp142, Zfp143, Zfp146, Zfp148, Zfp157, Zfp160, Zfp180, Zfp182, Zfp189, Zfp202, Zfp207, Zfp212, Zfp213, Zfp217, Zfp236, Zfp24, Zfp248, Zfp26, Zfp260, Zfp263, Zfp266, Zfp267,
Zfp275, Zfp276, Zfp280b, Zfp280c, Zfp280d, Zfp282, Zfp292, Zfp318, Zfp319, Zfp322a, Zfp326, Zfp329, Zfp335, Zfp346, Zfp358, Zfp365, Zfp367, Zfp369, Zfp36l1, Zfp382, Zfp384, Zfp385a, Zfp386, Zfp397, Zfp407,
Zfp408, Zfp41, Zfp410, Zfp426, Zfp442, Zfp445, Zfp446, Zfp449, Zfp451, Zfp455, Zfp462, Zfp473, Zfp507, Zfp51, Zfp512, Zfp512b, Zfp513, Zfp516, Zfp518a, Zfp52, Zfp521, Zfp523, Zfp524, Zfp53, Zfp560,
Zfp563, Zfp58, Zfp592, Zfp597, Zfp598, Zfp599, Zfp60, Zfp606, Zfp608, Zfp609, Zfp617, Zfp618, Zfp62, Zfp622, Zfp626, Zfp629, Zfp638, Zfp641, Zfp644, Zfp646, Zfp652, Zfp655, Zfp664, Zfp667, Zfp668,
Zfp683, Zfp687, Zfp689, Zfp691, Zfp696, Zfp697, Zfp703, Zfp704, Zfp710, Zfp715, Zfp719, Zfp729a, Zfp729b, Zfp738, Zfp74, Zfp740, Zfp746, Zfp747l1, Zfp748, Zfp750, Zfp758, Zfp763, Zfp770, Zfp800, Zfp827,
Zfp830, Zfp831, Zfp839, Zfp84, Zfp85, Zfp865, Zfp867, Zfp869, Zfp871, Zfp874b, Zfp9, Zfp91, Zfp933, Zfp937, Zfp940, Zfp942, Zfp949, Zfp951, Zfp952, Zfp955a, Zfp955b, Zfp958, Zfp963, Zfpl1, Zfpm1,
Zfpm2, Zfr, Zftraf1, Zfx, Zfyve1, Zfyve16, Zfyve21, Zfyve27, Zfyve9, Zhx1, Zhx2, Zhx3, Zic1, Zic2, Zik1, Zim1, Zkscan1, Zkscan14, Zkscan17, Zkscan2, Zkscan3, Zkscan6, Zkscan8, Zmat1, Zmat3,
Zmat5, Zmiz1, Zmiz2, Zmpste24, Zmym1, Zmym2, Zmym3, Zmym4, Zmym5, Zmym6, Zmynd11, Zmynd19, Zmynd8, Znhit1, Znrf2, Znrf3, Zranb2, Zranb3, Zscan26, Zswim1, Zswim4, Zswim8, Zup1, Zw10, Zwilch,
Zwint, Zxdb, Zxdc, Zyg11b, Zyx, Zzef1, Zzz3

Targets supported by HITS-CLIP, qCLASH (484):
Emb, Smarcc1, Map2k2, Nfatc3, Zfp281, Gatm, Gclc, Npm1, Wnk1, Rhobtb3, Pnkd, Kcmf1, E2f8, Hmga1b, Eef2, Pkn2, Ergic3, Smg7, Pigp, Man2a1, Ramp2, Stam2, Nars1, Eif4b, Cdkn1b,
Ppp1r8, Apobec3, Akr1e1, Nelfa, Cybb, Tsc2, Gpaa1, Exoc5, Ripk2, mt-Co3, Zfc3h1, Map3k4, Dcaf12, Cdk8, Ccna2, Cdc16, Mark2, Tet3, Arl6ip1, Pank3, Mtmr9, Herpud1, Btg2, Tomm70a, Poldip2,
Wasl, Ddx5, Zfp706, Acvr1b, Kmt2b, Atrx, Rint1, Rrm1, Qser1, Foxk1, Brwd3, Tm9sf2, Fnip1, Ncbp3, Sh3pxd2a, Zfp36, Atr, Ltn1, Hmga2, Aco2, Strn, Pip5k1c, Khdc4, Vti1b, B4galt1,
Tasor, Nsd1, Picalm, Clint1, Med13l, Ep300, Spred2, Pgpep1, Mcl1, Chd1, Mink1, Galnt4, Cct3, Grsf1, Pigm, Mars1, Narf, Nhlrc3, Atp2a2, Ccdc88a, Lpcat3, Raver1, Srcap, Hbp1, Ric1,
Relch, Upf1, Rbm7, Grap, Pfkfb1, Suco, Slc39a1, Trappc1, Ctso, Edc4, 2510009E07Rik, Polr3b, Mkln1, Ube2z, Nufip2, Sec24c, Stip1, Msi2, Gsk3b, Ewsr1, Cd6, Srrm2, Secisbp2, Lamp2, Srpk1,
Akap9, Birc6, Gars1, Mfsd11, Sting1, Nop10, Med1, Mcph1, Gemin5, Irf4, Agfg1, Mtch2, Cand1, Cox5b, Setdb1, Itgb3, Icmt, Cecr2, Cd74, Uhmk1, Dnajc3, Kdm6a, Cdc34, Snx4, Hdac1,
Cacul1, Ago2, Cntrl, Gcat, Vps53, Cyc1, mt-Cytb, Pim1, Gga2, Actr10, Slc3a2, Vps37a, Max, Phka2, Atg4b, Dyrk2, Usp24, Mthfr, Wbp1l, Hcfc1, Kat7, Samm50, Iws1, Psmd2, Piezo1,
Rab3gap1, Eif3c, Def6, Hif1an, Irf2bp2, Zfp36l2, Mthfd1, Ccdc127, Atp9b, Stub1, D17H6S53E, Aak1, Tmem11, Ppp1r15b, Was, Ylpm1, Snrnp200, Ndufb7, Sf3a3, Snx30, Rheb, Naa16, Acox1, Flna, Uqcrc1,
Bltp2, Suz12, Baz2a, Trim23, Rab2a, Arpc2, Lrwd1, Khsrp, Sap130, Slc16a6, Ercc2, Zbtb37, Cd69, Atxn7l3b, Lrp8, H2-Q6, Cdc25a, Socs1, Ppp2r2d, Mtor, Dcun1d1, Rps6kb1, Nedd4, Dstn, Sppl2a,
Rps6kb2, Cc2d1a, Egr1, Btaf1, Heatr5b, Atp5po, mt-Co1, Mrpl1, mt-Nd2, mt-Nd4, Anapc1, Tnks2, Vps25, Dot1l, Fbh1, Ankrd28, Hspa4, Mcm4, Syngr2, Bdp1, Kdelr2, Dmxl1, Mospd2, Plxnd1, Cdkn2aip,
Hadha, Pip4p1, Mtf2, Zfp654, Nisch, Rfc4, Zfp768, Tm2d2, Rel, Trrap, Med25, Reck, Atp5f1c, Zswim5, Bysl, Qtrt1, Prc1, Ubqln4, Rpl4, Tnks, Irs2, Egr3, Zfp934, Ctsh, Atm,
Cnep1r1, Lnpep, Rsu1, Smarcd1, Ttc39b, Acap2, 5031439G07Rik, Kif5b, Utp6, Iscu, Nova1, Sesn1, Atg16l1, Crebbp, Pds5a, Atxn3, Tram1, Uqcr11, Lmbr1l, Smpd1, Zdhhc12, Cnppd1, Paip1, Clic4, Paqr3,
Fadd, Ciita, Nf1, Scd1, Zfp277, Tusc2, Hirip3, Pou2af1, Ctr9, Fbrsl1, Ik, Usp10, Ubr3, Dusp2, Ranbp6, Clec2i, Nucks1, Rack1, Mier2, Nup54, Hsp90ab1, Nfe2l1, Cry2, Tmem120a, Slain1,
Ccdc71l, Lrrc59, Aldh6a1, Ulk3, Anp32e, Tmem131l, Gadd45gip1, Atp2a3, Trpm7, Dhcr24, Hectd4, Scrib, Chic1, Polr2a, Prkcb, Spryd3, Bcl2l1, mt-Nd5, Zkscan7, Ybx3, Pfkl, Fbxo45, Arrdc3, Rictor, Dkc1,
Scfd1, Prmt2ip, Ythdf3, Ube4b, Dennd1b, Cdc37, Ankhd1, Tnpo1, Prpf8, Gnas, Atosa, Ubr2, Plxnc1, Zc3hav1l, Rras, Snw1, Pmpca, Pitpnb, Ppil4, Slc1a5, Taf4, Fastkd1, Yrdc, Ldlrap1, Nfat5,
Smurf2, Tiparp, Tuba4a, Rps19bp1, Ube2j1, Usp38, Ddb1, Slco5a1, Smarcb1, Afdn, Ctsa, Neo1, Tnrc6a, Cpeb2, Spg11, Laptm5, Tmem38b, Fis1, Tonsl, Zfyve26, Ppp1r7, Rad51c, Xpo5, Macf1, Ciao2a,
Sf3b1, Gosr2, Rad23b, Tsen34, mt-Nd1, Ammecr1, Vav2, Rpl37, Usp31, Ctbp1, Orai3, Ccng1, Atxn2l, Rab3gap2, Ankrd17, Atf6b, Nt5c2, Arl8a, Fam120a, Nasp, Patl1, Thoc2, Rfx7, Nr1h2, Golga1,
Igf1r, Xylt2, Gpatch2, Polr2j, Morc2a, Sik3, Rev3l, E2f4, Gigyf1, Kmt2d, Mob4, Ncapd2, Cct2, Chac1, Fstl1, E2f3, Mrpl28, Rexo1, Cbr4, Bzw1, Vps13c, Xpo4, Mtmr14, Cic, Rock1,
Dna2, Thbs1, Irf9, Aven, Zdhhc9, Nrdc, Ccnc, Exo1, Pnpla6, Zfp568, Xpo6, Tcf4, Znfx1, Sbf2, Bptf, Atp6v0e, Rbm14, Usp19, Crk, Tapbp, Lrch4, Trim44, Txnip, Otub1, Sp1,
Cdk13, Mtdh, Iqgap1, Cenpa, Tmco6, Ero1a, Pdp2, Mylip, Sdhaf3

Targets supported by qCLASH (104):
2310009B15Rik, Abcc10, Abhd16a, Actmap, Adgrf3, Akip1, Alg9, Arl1, Atf4, B630019K06Rik, Brd9, C1qbp, Caap1, Chpf2, Dbnl, Dcbld2, Depdc1a, Dlx6, Dynlt1b, Dynlt1c, Eef1b2, Eif3j1, Faap24, Ftl1, Gatd3a,
Gm20605, Gm50388, Gm8229, Gng5, H1f4, H2-T27, H2bc23, H4c11, H4c3, H4c8, Igbp1, Il9r, Ints9, Jchain, Josd1, Josd2, Kbtbd7, Klhl18, Kpna2rt, Morf4l1, Mrpl22, mt-Atp6, mt-Atp8, mt-Nd4l, Mtrex,
Ndufaf2, Nkapd1, Noc3l, Nudt21, Nvl, Pacc1, Pank4, Phgdh, Plp2rt, Polr1b, Polr1c, Pomt2, Ppia, Prkar2b, Prpsap1, Psg23, Ptma, Qtgal, Rabl3, Rnf225, Rpl23a, Rpl3, Rpl35, Rpl41, Rpl5,
Rplp0, Rplp1, Rps15, Rrp7a, Slc23a4, Slc24a3, Slc43a1, Slc60a1, Smim40, Sowahc, Srsf9, Sumo2, Tango6, Tbc1d20, Tmem184c, Tmem254, Tmem72, Tnfrsf22, Tomm34, Tpt1, Tuba1b, Tusc3, Urb1, Vmn1r43, Vmn2r24,
Wdr46, Wdr62, Zbtb47, Zfp773
